# polysyndactyly 4

Organism: Homo sapiens
Source: GenCC gene-disease validity submissions

Genes (1):
- GLI3 (GLI family zinc finger 3): moderate (autosomal dominant, Ambry Genetics); supportive (autosomal dominant, Orphanet) PMID:26394607; strong (autosomal dominant, PanelApp Australia) PMID:18000979 PMID:24736735

Identifier: MONDO:0008272
